Tupaia belangeri chinensis: curated Gene Ontology annotations
Source: UniProt-GOA
Evidence codes: ISS sequence or structural similarity

C-X-C motif chemokine 12 receptor activity (molecular function, GO:0038147)
- CXCR4 (C-X-C chemokine receptor type 4): enables, ISS

DNA binding, bending (molecular function, GO:0008301)
- TREES_T100001438 (HMG box domain-containing protein): enables, ISS

RNA polymerase II cis-regulatory region sequence-specific DNA binding (molecular function, GO:0000978)
- TREES_T100001063 (Nuclear respiratory factor 1 NLS/DNA-binding dimerisation domain-containing protein): enables, ISS

alpha-actinin binding (molecular function, GO:0051393)
- TREES_T100011048 (Alpha-actinin-1): enables, ISS

amyloid-beta binding (molecular function, GO:0001540)
- TREES_T100019122 (Transforming growth factor beta): enables, ISS

bubble DNA binding (molecular function, GO:0000405)
- TREES_T100001438: enables, ISS

calcium ion binding (molecular function, GO:0005509)
- TREES_T100010307 (Troponin C, slow skeletal and cardiac muscles): enables, ISS

creatine kinase activity (molecular function, GO:0004111)
- TREES_T100011441 (Creatine kinase M-type): enables, ISS

eukaryotic initiation factor 4E binding (molecular function, GO:0008190)
- TREES_T100012205 (RNA 2',3'-cyclic phosphatase ANGEL1): enables, ISS

four-way junction DNA binding (molecular function, GO:0000400)
- TREES_T100001438: enables, ISS

identical protein binding (molecular function, GO:0042802)
- TREES_T100012209 (Transforming growth factor beta): enables, ISS

lipoprotein lipase activity (molecular function, GO:0004465)
- TREES_T100017946 (Lipoprotein lipase): enables, ISS

non-sequence-specific DNA binding, bending (molecular function, GO:0044378)
- TREES_T100001438: enables, ISS
- TREES_T100014351 (High mobility group protein B1): enables, ISS
- TREES_T100004935 (HMG box domain-containing protein): enables, ISS

protein binding (molecular function, GO:0005515)
- TREES_T100001318 (Transforming growth factor beta-1 proprotein): enables, ISS

protein domain specific binding (molecular function, GO:0019904)
- TREES_T100012205: enables, ISS

protein homodimerization activity (molecular function, GO:0042803)
- TREES_T100011048: enables, ISS
- TREES_T100001063: enables, ISS
- TREES_T100019122: enables, ISS

signaling receptor binding (molecular function, GO:0005102)
- TREES_T100019122: enables, ISS

supercoiled DNA binding (molecular function, GO:0097100)
- TREES_T100001438: enables, ISS

transcription corepressor activity (molecular function, GO:0003714)
- TREES_T100014436 (Histone deacetylase): enables, ISS

transforming growth factor beta binding (molecular function, GO:0050431)
- TREES_T100012209: enables, ISS

transforming growth factor beta receptor binding (molecular function, GO:0005160)
- TREES_T100019122: enables, ISS

type I transforming growth factor beta receptor binding (molecular function, GO:0034713)
- TREES_T100012209: enables, ISS
- TREES_T100001318: enables, ISS

type II transforming growth factor beta receptor binding (molecular function, GO:0005114)
- TREES_T100019122: enables, ISS
- TREES_T100012209: enables, ISS
- TREES_T100001318: enables, ISS

type III transforming growth factor beta receptor binding (molecular function, GO:0034714)
- TREES_T100019122: enables, ISS
- TREES_T100012209: enables, ISS
- TREES_T100001318: enables, ISS

vinculin binding (molecular function, GO:0017166)
- TREES_T100011048: enables, ISS

acrosomal membrane (cellular component, GO:0002080)
- TREES_T100018333 (Tektin): located in, ISS

anchoring junction (cellular component, GO:0070161)
- CXCR4: located in, ISS

bicellular tight junction (cellular component, GO:0005923)
- TREES_T100011048: located in, ISS

blood microparticle (cellular component, GO:0072562)
- TREES_T100001318: located in, ISS

cell body (cellular component, GO:0044297)
- TREES_T100006686 (Actin, gamma-enteric smooth muscle): located in, ISS (part of mesenchymal stem cell)

cell leading edge (cellular component, GO:0031252)
- TREES_T100011048: located in, ISS

cell surface (cellular component, GO:0009986)
- TREES_T100001318: located in, ISS

cis-Golgi network (cellular component, GO:0005801)
- TREES_T100012205: located in, ISS

cytoplasm (cellular component, GO:0005737)
- TREES_T100006686: located in, ISS (part of mesenchymal stem cell)
- TREES_T100011033 (Eukaryotic translation initiation factor 2 subunit 1): located in, ISS
- TREES_T100001318: located in, ISS

cytoskeleton (cellular component, GO:0005856)
- TREES_T100021367 (Actin, cytoplasmic 1): located in, ISS

cytosol (cellular component, GO:0005829)
- TREES_T100012205: located in, ISS

dense body (cellular component, GO:0097433)
- TREES_T100011048: located in, ISS
- TREES_T100021367: located in, ISS

early endosome (cellular component, GO:0005769)
- CXCR4: located in, ISS

endoplasmic reticulum (cellular component, GO:0005783)
- TREES_T100012205: located in, ISS

extracellular matrix (cellular component, GO:0031012)
- TREES_T100019122: located in, ISS
- TREES_T100012209: located in, ISS

extracellular region (cellular component, GO:0005576)
- TREES_T100001907 (Insulin-like growth factor-binding protein 2): located in, ISS
- TREES_T100019122: located in, ISS
- TREES_T100011441: located in, ISS
- TREES_T100001318: located in, ISS

filopodium (cellular component, GO:0030175)
- TREES_T100006686: located in, ISS (part of mesenchymal stem cell)

focal adhesion (cellular component, GO:0005925)
- TREES_T100011048: located in, ISS
- TREES_T100021367: located in, ISS

inner dense plaque of desmosome (cellular component, GO:0090637)
- TREES_T100011048: located in, ISS

lamellipodium (cellular component, GO:0030027)
- TREES_T100011048: located in, ISS
- TREES_T100006686: located in, ISS (part of mesenchymal stem cell)

late endosome (cellular component, GO:0005770)
- CXCR4: located in, ISS

lateral plasma membrane (cellular component, GO:0016328)
- TREES_T100011048: located in, ISS

lysosome (cellular component, GO:0005764)
- CXCR4: located in, ISS

myosin filament (cellular component, GO:0032982)
- TREES_T100006686: located in, ISS

nucleus (cellular component, GO:0005634)
- TREES_T100001063: located in, ISS
- TREES_T100012205: located in, ISS
- TREES_T100001318: located in, ISS

outer dense plaque of desmosome (cellular component, GO:0090636)
- TREES_T100011048: located in, ISS

perinuclear region of cytoplasm (cellular component, GO:0048471)
- TREES_T100012205: located in, ISS

plasma membrane (cellular component, GO:0005886)
- TREES_T100007399 (Actin, cytoplasmic 2): located in, ISS
- CD81 (Tetraspanin): located in, ISS
- TREES_T100021367: located in, ISS
- CXCR4: located in, ISS

ripoptosome (cellular component, GO:0097342)
- TREES_T100012710 (FAS-associated death domain protein): part of, ISS

sarcolemma (cellular component, GO:0042383)
- TREES_T100011048: located in, ISS

smooth muscle dense body (cellular component, GO:0030486)
- TREES_T100011048: located in, ISS

sperm flagellum (cellular component, GO:0036126)
- TREES_T100018333: located in, ISS

stress fiber (cellular component, GO:0001725)
- TREES_T100011048: located in, ISS

terminal web (cellular component, GO:1990357)
- TREES_T100011048: located in, ISS

zonula adherens (cellular component, GO:0005915)
- TREES_T100011048: located in, ISS

ATP biosynthetic process (biological process, GO:0006754)
- TREES_T100001318: involved in, ISS

CXCL12-activated CXCR4 signaling pathway (biological process, GO:0038160)
- CXCR4: involved in, ISS

DNA geometric change (biological process, GO:0032392)
- TREES_T100001438: involved in, ISS

G protein-coupled acetylcholine receptor signaling pathway (biological process, GO:0007213)
- TREES_T100020888 (Muscarinic acetylcholine receptor): involved in, ISS (occurs in pinealocyte)

T cell differentiation in thymus (biological process, GO:0033077)
- TREES_T100012710: involved in, ISS

T cell homeostasis (biological process, GO:0043029)
- TREES_T100012710: involved in, ISS

adenylate cyclase-inhibiting G protein-coupled receptor signaling pathway (biological process, GO:0007193)
- CXCR4: involved in, ISS

apoptotic process (biological process, GO:0006915)
- TREES_T100012710: involved in, ISS

atrioventricular valve formation (biological process, GO:0003190)
- TREES_T100014464 (Olfactomedin-like domain-containing protein): involved in, ISS

cardiac epithelial to mesenchymal transition (biological process, GO:0060317)
- TREES_T100019122: involved in, ISS
- TREES_T100014464: involved in, ISS

cardiac muscle cell proliferation (biological process, GO:0060038)
- TREES_T100019122: involved in, ISS

cardioblast differentiation (biological process, GO:0010002)
- TREES_T100019122: involved in, ISS

cell migration (biological process, GO:0016477)
- TREES_T100019122: involved in, ISS

cell morphogenesis (biological process, GO:0000902)
- TREES_T100019122: involved in, ISS

cell-cell junction organization (biological process, GO:0045216)
- TREES_T100019122: involved in, ISS
- TREES_T100012209: involved in, ISS
- TREES_T100001318: involved in, ISS

cellular response to cytokine stimulus (biological process, GO:0071345)
- CXCR4: involved in, ISS

cellular response to transforming growth factor beta stimulus (biological process, GO:0071560)
- TREES_T100001318: involved in, ISS

chondrocyte development (biological process, GO:0002063)
- TREES_T100013304 (Serine/threonine-protein kinase receptor): involved in, ISS

chondrocyte differentiation (biological process, GO:0002062)
- TREES_T100001318: involved in, ISS

cilium assembly (biological process, GO:0060271)
- TREES_T100018333: involved in, ISS (results in morphogenesis of sperm flagellum)

collagen fibril organization (biological process, GO:0030199)
- TREES_T100019122: involved in, ISS

detection of hypoxia (biological process, GO:0070483)
- TREES_T100012209: involved in, ISS

embryonic digestive tract development (biological process, GO:0048566)
- TREES_T100019122: involved in, ISS

endochondral bone morphogenesis (biological process, GO:0060350)
- TREES_T100013304: involved in, ISS

entrainment of circadian clock (biological process, GO:0009649)
- TREES_T100020888: involved in, ISS (occurs in pinealocyte)

epithelial cell differentiation (biological process, GO:0030855)
- TREES_T100019122: acts upstream of, ISS

epithelial to mesenchymal transition (biological process, GO:0001837)
- TREES_T100019122: involved in, ISS

extracellular matrix assembly (biological process, GO:0085029)
- TREES_T100001318: involved in, ISS

extrinsic apoptotic signaling pathway (biological process, GO:0097191)
- TREES_T100019122: involved in, ISS
- TREES_T100001318: involved in, ISS

eye development (biological process, GO:0001654)
- TREES_T100019122: involved in, ISS

face morphogenesis (biological process, GO:0060325)
- TREES_T100012209: involved in, ISS

flagellated sperm motility (biological process, GO:0030317)
- TREES_T100018333: involved in, ISS

glial cell migration (biological process, GO:0008347)
- TREES_T100019122: involved in, ISS

hair follicle development (biological process, GO:0001942)
- TREES_T100019122: involved in, ISS

heart development (biological process, GO:0007507)
- TREES_T100019122: involved in, ISS

heart morphogenesis (biological process, GO:0003007)
- TREES_T100019122: involved in, ISS

hematopoietic progenitor cell differentiation (biological process, GO:0002244)
- TREES_T100001318: involved in, ISS

hyaluronan catabolic process (biological process, GO:0030214)
- TREES_T100001318: involved in, ISS

lymph node development (biological process, GO:0048535)
- TREES_T100012710: involved in, ISS

mRNA stabilization (biological process, GO:0048255)
- TREES_T100017507 (Glucagon / GIP / secretin / VIP family domain-containing protein): involved in, ISS

mesenchyme migration (biological process, GO:0090131)
- TREES_T100006686: involved in, ISS

necroptotic signaling pathway (biological process, GO:0097527)
- TREES_T100017816 (Tumor necrosis factor): involved in, ISS

negative regulation of DNA-templated transcription (biological process, GO:0045892)
- TREES_T100001318: involved in, ISS

negative regulation of activation-induced cell death of T cells (biological process, GO:0070236)
- TREES_T100012710: involved in, ISS

negative regulation of blood vessel endothelial cell migration (biological process, GO:0043537)
- TREES_T100001318: involved in, ISS

negative regulation of cell cycle (biological process, GO:0045786)
- TREES_T100001318: involved in, ISS

negative regulation of cell growth (biological process, GO:0030308)
- TREES_T100019122: involved in, ISS
- TREES_T100001318: involved in, ISS

negative regulation of cell population proliferation (biological process, GO:0008285)
- TREES_T100019122: involved in, ISS
- TREES_T100012209: involved in, ISS
- TREES_T100001318: involved in, ISS

negative regulation of cell-cell adhesion mediated by cadherin (biological process, GO:2000048)
- TREES_T100001318: involved in, ISS

negative regulation of chondrocyte proliferation (biological process, GO:1902731)
- TREES_T100013304: involved in, ISS

negative regulation of epithelial cell proliferation (biological process, GO:0050680)
- TREES_T100019122: involved in, ISS
- TREES_T100001318: involved in, ISS

negative regulation of fat cell differentiation (biological process, GO:0045599)
- TREES_T100001318: involved in, ISS

negative regulation of gene expression (biological process, GO:0010629)
- TREES_T100014464: involved in, ISS
- TREES_T100001318: involved in, ISS

negative regulation of hyaluronan biosynthetic process (biological process, GO:1900126)
- TREES_T100001318: involved in, ISS

negative regulation of macrophage cytokine production (biological process, GO:0010936)
- TREES_T100019122: involved in, ISS
- TREES_T100012209: involved in, ISS
- TREES_T100001318: involved in, ISS

negative regulation of myoblast differentiation (biological process, GO:0045662)
- TREES_T100001318: involved in, ISS

negative regulation of skeletal muscle tissue development (biological process, GO:0048642)
- TREES_T100001318: involved in, ISS

phosphate-containing compound metabolic process (biological process, GO:0006796)
- TREES_T100001318: involved in, ISS

phototransduction, visible light (biological process, GO:0007603)
- TREES_T100020888: involved in, ISS (occurs in pinealocyte)

positive regulation of CD8-positive, alpha-beta cytotoxic T cell extravasation (biological process, GO:2000454)
- TREES_T100012710: involved in, ISS

positive regulation of DNA-templated transcription (biological process, GO:0045893)
- TREES_T100012209: involved in, ISS

positive regulation of MAPK cascade (biological process, GO:0043410)
- CD81: involved in, ISS

positive regulation of SMAD protein signal transduction (biological process, GO:0060391)
- TREES_T100019122: involved in, ISS
- TREES_T100001318: involved in, ISS

positive regulation of T cell mediated cytotoxicity (biological process, GO:0001916)
- TREES_T100012710: involved in, ISS

positive regulation of activated T cell proliferation (biological process, GO:0042104)
- TREES_T100012710: involved in, ISS

positive regulation of adaptive immune response (biological process, GO:0002821)
- TREES_T100012710: involved in, ISS

positive regulation of blood vessel endothelial cell migration (biological process, GO:0043536)
- TREES_T100001318: involved in, ISS

positive regulation of cardioblast differentiation (biological process, GO:0051891)
- TREES_T100019122: involved in, ISS

positive regulation of cartilage development (biological process, GO:0061036)
- TREES_T100013304: involved in, ISS

positive regulation of cell adhesion mediated by integrin (biological process, GO:0033630)
- TREES_T100019122: involved in, ISS

positive regulation of cell migration (biological process, GO:0030335)
- TREES_T100001318: involved in, ISS

positive regulation of cell population proliferation (biological process, GO:0008284)
- TREES_T100019122: involved in, ISS
- TREES_T100012209: involved in, ISS
- TREES_T100001318: involved in, ISS

positive regulation of chemotaxis (biological process, GO:0050921)
- TREES_T100001318: involved in, ISS

positive regulation of collagen biosynthetic process (biological process, GO:0032967)
- TREES_T100012209: involved in, ISS
- TREES_T100001318: involved in, ISS

positive regulation of epidermal growth factor receptor signaling pathway (biological process, GO:0045742)
- TREES_T100001318: acts upstream of, ISS

positive regulation of epithelial cell migration (biological process, GO:0010634)
- TREES_T100019122: involved in, ISS

positive regulation of epithelial to mesenchymal transition (biological process, GO:0010718)
- TREES_T100019122: involved in, ISS
- TREES_T100014464: involved in, ISS
- TREES_T100012209: involved in, ISS
- TREES_T100001318: involved in, ISS

positive regulation of fibroblast migration (biological process, GO:0010763)
- TREES_T100001318: involved in, ISS

positive regulation of gene expression (biological process, GO:0010628)
- TREES_T100014464: involved in, ISS
- TREES_T100006686: involved in, ISS (has input UniProtKB:E1C3A6)

positive regulation of heart contraction (biological process, GO:0045823)
- TREES_T100019122: involved in, ISS

positive regulation of integrin biosynthetic process (biological process, GO:0045726)
- TREES_T100019122: acts upstream of, ISS

positive regulation of interleukin-17 production (biological process, GO:0032740)
- TREES_T100001318: involved in, ISS

positive regulation of isotype switching to IgA isotypes (biological process, GO:0048298)
- TREES_T100001318: involved in, ISS

positive regulation of neuron apoptotic process (biological process, GO:0043525)
- TREES_T100019122: involved in, ISS

positive regulation of phosphatidylinositol 3-kinase/protein kinase B signal transduction (biological process, GO:0051897)
- TREES_T100019122: involved in, ISS

positive regulation of protein import into nucleus (biological process, GO:0042307)
- TREES_T100001318: involved in, ISS

positive regulation of protein metabolic process (biological process, GO:0051247)
- TREES_T100001318: involved in, ISS

positive regulation of protein secretion (biological process, GO:0050714)
- TREES_T100019122: involved in, ISS

positive regulation of protein-containing complex assembly (biological process, GO:0031334)
- TREES_T100001318: involved in, ISS

positive regulation of stress-activated MAPK cascade (biological process, GO:0032874)
- TREES_T100019122: involved in, ISS

positive regulation of superoxide anion generation (biological process, GO:0032930)
- TREES_T100001318: involved in, ISS

positive regulation of timing of catagen (biological process, GO:0051795)
- TREES_T100019122: involved in, ISS

positive regulation of transcription by RNA polymerase II (biological process, GO:0045944)
- TREES_T100001318: involved in, ISS

positive regulation of type II interferon production (biological process, GO:0032729)
- TREES_T100012710: involved in, ISS

prolactin secretion (biological process, GO:0070459)
- TREES_T100017507: involved in, ISS

protein localization to plasma membrane (biological process, GO:0072659)
- CD81: involved in, ISS

proteoglycan biosynthetic process (biological process, GO:0030166)
- TREES_T100013304: involved in, ISS

receptor catabolic process (biological process, GO:0032801)
- TREES_T100001318: involved in, ISS

regulation of brood size (biological process, GO:0060378)
- TREES_T100018333: acts upstream of positive effect, ISS

regulation of cell population proliferation (biological process, GO:0042127)
- TREES_T100019122: involved in, ISS

regulation of transforming growth factor beta2 production (biological process, GO:0032909)
- TREES_T100019122: involved in, ISS

response to cholesterol (biological process, GO:0070723)
- TREES_T100001318: involved in, ISS

response to estradiol (biological process, GO:0032355)
- TREES_T100001318: involved in, ISS

response to glucose (biological process, GO:0009749)
- TREES_T100017946: involved in, ISS

response to growth hormone (biological process, GO:0060416)
- TREES_T100001926 (Insulin-like growth factor-binding protein 5): involved in, ISS

response to heat (biological process, GO:0009408)
- TREES_T100011441: involved in, ISS

response to hypoxia (biological process, GO:0001666)
- TREES_T100012209: involved in, ISS

response to insulin (biological process, GO:0032868)
- TREES_T100001907: involved in, ISS

response to progesterone (biological process, GO:0032570)
- TREES_T100019122: involved in, ISS
- TREES_T100012209: involved in, ISS
- TREES_T100001318: involved in, ISS

response to wounding (biological process, GO:0009611)
- TREES_T100019122: involved in, ISS
- TREES_T100001318: involved in, ISS

salivary gland morphogenesis (biological process, GO:0007435)
- TREES_T100019122: involved in, ISS
- TREES_T100012209: involved in, ISS
- TREES_T100001318: involved in, ISS

sarcomere organization (biological process, GO:0045214)
- TREES_T100011048: involved in, ISS (occurs in skeletal muscle myoblast)

signal transduction (biological process, GO:0007165)
- TREES_T100019122: involved in, ISS

signaling (biological process, GO:0023052)
- TREES_T100019122: involved in, ISS

skeletal muscle fiber development (biological process, GO:0048741)
- TREES_T100011048: involved in, ISS (occurs in skeletal muscle myoblast)

skeletal muscle satellite cell migration (biological process, GO:1902766)
- TREES_T100002410 (Transforming protein RhoA): involved in, ISS
- TREES_T100005379 (Rho-related GTP-binding protein RhoC): involved in, ISS

spleen development (biological process, GO:0048536)
- TREES_T100012710: involved in, ISS

thymus development (biological process, GO:0048538)
- TREES_T100012710: involved in, ISS

transforming growth factor beta receptor signaling pathway (biological process, GO:0007179)
- TREES_T100019122: involved in, ISS
- TREES_T100012209: involved in, ISS
- TREES_T100001318: involved in, ISS

wound healing, spreading of cells (biological process, GO:0044319)
- TREES_T100002410: involved in, ISS
- TREES_T100005379: involved in, ISS
